Organism: Homo sapiens
Source: miEAA, miRTarBase mature

microRNAs (47):
hsa-miR-1-3p, hsa-miR-122-5p, hsa-miR-124-3p, hsa-miR-128-3p, hsa-miR-1291, hsa-miR-148b-3p, hsa-miR-16-5p, hsa-miR-196a-5p, hsa-miR-216a-3p, hsa-miR-218-5p, hsa-miR-24-3p, hsa-miR-26b-5p, hsa-miR-3126-5p, hsa-miR-3135b, hsa-miR-3180-5p, hsa-miR-335-5p, hsa-miR-3612, hsa-miR-3652, hsa-miR-3667-3p, hsa-miR-3681-3p, hsa-miR-4430, hsa-miR-4443, hsa-miR-4446-3p, hsa-miR-4448, hsa-miR-4492,
hsa-miR-4498, hsa-miR-4691-5p, hsa-miR-4721, hsa-miR-5001-5p, hsa-miR-5008-5p, hsa-miR-5193, hsa-miR-520a-5p, hsa-miR-525-5p, hsa-miR-5590-5p, hsa-miR-650, hsa-miR-660-3p, hsa-miR-6734-3p, hsa-miR-6749-3p, hsa-miR-6758-5p, hsa-miR-6775-3p, hsa-miR-6792-3p, hsa-miR-6856-5p, hsa-miR-6873-5p, hsa-miR-6875-5p, hsa-miR-762, hsa-miR-7845-5p, hsa-miR-7976

microRNA set: HMOX1
